Phenotype: axon degeneration
Species: Mus musculus
Database: Mouse Genome Informatics, Mammalian Phenotype annotations of single-gene genotypes
Description: retrogressive pathologic change in the single process of a nerve cell
Identifier: MP:0005405
Synonyms: axonal degeneration
Parent terms: is a neurodegeneration
Child terms with annotated genes: axonal dystrophy (27); axonal spheroids (18)

Genes whose perturbation gives this phenotype (70):
- Dhtkd1 (dehydrogenase E1 and transketolase domain containing 1): Dhtkd1<tm1Zgwg>/Dhtkd1<tm1Zgwg> PMID:29661920; Dhtkd1<tm1Mmgu>/Dhtkd1<tm1Mmgu> PMID:32169121; Dhtkd1<tm1Mmgu>/Dhtkd1<+> PMID:32169121
- Tbce (tubulin-specific chaperone E): Tbce<pmn>/Tbce<pmn> PMID:2022963
- Slc12a6 (solute carrier family 12, member 6): Slc12a6<tm1Dlp>/Slc12a6<tm1Dlp> PMID:12368912; Slc12a6<tm1Tjj>/Slc12a6<tm1Tjj> PMID:14532115; Slc12a6<tm1.1Garo>/Slc12a6<tm1.1Garo> PMID:22423107
- Clcn2 (chloride channel, voltage-sensitive 2): Clcn2<nmf240>/Clcn2<nmf240>
- Tmem184b (transmembrane protein 184b): Tmem184b<Gt(IST10294F4)Tigm>/Tmem184b<Gt(IST10294F4)Tigm> PMID:27122027
- Opa1 (OPA1, mitochondrial dynamin like GTPase): Opa1<tm1.1Geno>/Opa1<+> PMID:23250881
- Zfp106 (zinc finger protein 106): Zfp106<tm1a(KOMP)Wtsi>/Zfp106<tm1a(KOMP)Wtsi> PMID:26604141
- Gars1 (glycyl-tRNA synthetase 1): Gars1<Nmf249>/Gars1<+> PMID:16982418; Gars1<em1Rwb>/Gars1<em2Rwb> PMID:31557132
- Mag (myelin-associated glycoprotein): Mag<tm1Mtg>/Mag<tm1Mtg> PMID:7539694
- Optn (optineurin): Optn<em1Hyua>/Optn<em1Hyua> PMID:35436991
- Stmn1 (stathmin 1): Stmn1<tm1Wed>/Stmn1<tm1Wed> PMID:11839567
- Cisd2 (CDGSH iron sulfur domain 2): Cisd2<tm1Tfts>/Cisd2<tm1Tfts> PMID:19451219
- Cfap276 (cilia and flagella associated protein 276): Cfap276<em1Fuxi>/Cfap276<em1Fuxi> PMID:31199454; Cfap276<em1Fuxi>/Cfap276<+> PMID:31199454; Cfap276<em2.1Fuxi>/Cfap276<em2.1Fuxi> PMID:32592472
- Ubap1 (ubiquitin-associated protein 1): Ubap1<em1Yta>/Ubap1<+> PMID:35962060
- Gt(ROSA)26Sor (gene trap ROSA 26, Philippe Soriano): Gt(ROSA)26Sor<tm1.1(CAG-SPAST*C448Y)Baas>/Gt(ROSA)26Sor<tm1.1(CAG-SPAST*C448Y)Baas> PMID:30520996; Gt(ROSA)26Sor<tm1.1(CAG-SPAST*C448Y)Baas>/Gt(ROSA)26Sor<+> PMID:30520996
- Nefm (neurofilament, medium polypeptide): Nefm<tm1Ral>/Nefm<tm1Ral> PMID:10402469
- Hsd17b4 (hydroxysteroid (17-beta) dehydrogenase 4): Hsd17b4<tm1Baes>/Hsd17b4<tm1Baes> PMID:23777740
- Klc1 (kinesin light chain 1): Klc1<tm1Gsn>/Klc1<tm1Gsn> PMID:19420244
- Opa3 (optic atrophy 3): Opa3<m1Votr>/Opa3<m1Votr> PMID:18222992
- Epm2a (epilepsy, progressive myoclonic epilepsy, type 2 gene alpha): Epm2a<tm1Kzy>/Epm2a<tm1Kzy> PMID:12019206
- Hspb8 (heat shock protein family B (small) member 8): Hspb8<tm1Vti>/Hspb8<tm1Vti> PMID:28780615
- Cntf (ciliary neurotrophic factor): Cntf<tm1Mpin>/Cntf<tm1Mpin> PMID:12042814
- Slc9a1 (solute carrier family 9 (sodium/hydrogen exchanger), member 1): Slc9a1<swe>/Slc9a1<swe> PMID:23904602
- Pla2g6 (phospholipase A2, group VI): Pla2g6<tm1Tsu>/Pla2g6<tm1Tsu> PMID:21813701
- Scn8a (sodium channel, voltage-gated, type VIII, alpha): Scn8a<med-jo2J>/Scn8a<med-jo2J>
- Sptssb (serine palmitoyltransferase, small subunit B): Sptssb<Tvrm122>/Sptssb<Tvrm122> PMID:26438849
- Afg3l2 (AFG3-like AAA ATPase 2): Afg3l2<par>/Afg3l2<par>
- Cln6 (ceroid-lipofuscinosis, neuronal 6): Cln6<nclf>/Cln6<nclf> PMID:9600738
- Nkx6-2 (NK6 homeobox 2): Nkx6-2<tm1Gow>/Nkx6-2<tm1Gow> PMID:15601927
- Rab18 (RAB18, member RAS oncogene family): Rab18<m1Hongc>/Rab18<m1Hongc> PMID:25779931
- Matr3 (matrin 3): Matr3<em1Tcp>/Matr3<em1Tcp> PMID:33082323
- Mdga2 (MAM domain containing glycosylphosphatidylinositol anchor 2): Mdga2<Tg(Prnp-PFN1*G118V)838Kiaei>/Mdga2<+> PMID:28040732
- uns (unsteady): uns/uns
- Vegfa (vascular endothelial growth factor A): Vegfa<tm2Pec>/Vegfa<tm2Pec> PMID:11381259
- Mtcl1 (microtubule crosslinking factor 1): Mtcl1<Gt(AT0556)Wtsi>/Mtcl1<Gt(AT0556)Wtsi> PMID:28283581
- Spg7 (SPG7, paraplegin matrix AAA peptidase subunit): Spg7<tm1Eir>/Spg7<tm1Eir> PMID:14722615
- Slc33a1 (solute carrier family 33 (acetyl-CoA transporter), member 1): Slc33a1<tm1.1Lpu>/Slc33a1<+> PMID:24828632
- Sacs (sacsin): Sacs<tm2Bebr>/Sacs<tm2Bebr> PMID:25260547
- Clp1 (CLP1, cleavage and polyadenylation factor I subunit): Clp1<tm1.1Pngr>/Clp1<tm1.1Pngr> PMID:23474986
- Psap (prosaposin): Psap<tm1Suz>/Psap<tm1Suz> PMID:9678511; Psap<tm1Ggb>/Psap<tm1Ggb> PMID:17353235
- Tubb4a (tubulin, beta 4A class IVA): Tubb4a<em1Avan>/Tubb4a<em1Avan> PMID:32463361
- Nefh (neurofilament, heavy polypeptide): Nefh<tm1Ral>/Nefh<tm1Ral> PMID:10402469
- Pmp22 (peripheral myelin protein 22): Pmp22<Tr-J>/? PMID:12090404; Pmp22<Tr-3H>/Pmp22<+> PMID:12359155; Pmp22<Tr-2H>/Pmp22<+> PMID:12359155; 1 more
- Lpin1 (lipin 1): Lpin1<fld>/Lpin1<fld> PMID:2050689
- Sod2 (superoxide dismutase 2, mitochondrial): Sod2<tm1Cje>/Sod2<tm1Cje> PMID:15721992
- Kcnj10 (potassium inwardly-rectifying channel, subfamily J, member 10): Kcnj10<tm1Lst>/Kcnj10<tm1Lst> PMID:11466414
- Spg11 (SPG11, spatacsin vesicle trafficking associated): Spg11<Gt(EUCE0085f05)Hmgu>/Spg11<Gt(EUCE0085f05)Hmgu> PMID:26284655
- Stxbp1 (syntaxin binding protein 1): Stxbp1<tm1Sud>/Stxbp1<tm1Sud> PMID:12895513
- Lynx1 (Ly6/neurotoxin 1): Lynx1<tm1Htz>/Lynx1<tm1Htz> PMID:16950157
- Reep1 (receptor accessory protein 1): Reep1<tm1.1Cahb>/Reep1<tm1.1Cahb> PMID:24051375
- Galc (galactosylceramidase): Galc<twi>/Galc<twi>
- Dst (dystonin): Dst<dt-27J>/Dst<dt-27J> PMID:12859670; Dst<tm1Efu>/Dst<tm1Efu> PMID:7736575; Dst<Tg4>/Dst<Tg4> PMID:24381311; 1 more
- Mtmr2 (myotubularin related protein 2): Mtmr2<tm1.1Abol>/Mtmr2<tm1.1Abol> PMID:15557122
- Zfyve26 (zinc finger, FYVE domain containing 26): Zfyve26<tm1.1Cahb>/Zfyve26<tm1.1Cahb> PMID:24367272
- Nmnat2 (nicotinamide nucleotide adenylyltransferase 2): Nmnat2<Tn(sb-Tyr)2172.P9KK4BOve>/Nmnat2<Tn(sb-Tyr)2172.P9KK4BOve> PMID:23082226
- Cln8 (CLN8 transmembrane ER and ERGIC protein): Cln8<mnd>/Cln8<mnd> PMID:9600738
- Abcd1 (ATP-binding cassette, sub-family D member 1): Abcd1<tm1Kds>/Abcd1<tm1Kds> PMID:11875044; Abcd1<tm1Kds>/Y PMID:15489218
- Cnp (2',3'-cyclic nucleotide 3' phosphodiesterase): Cnp<tm1(cre)Kan>/Cnp<tm1(cre)Kan> PMID:12590258; Cnp<tm1(cre)Kan>/Cnp<tm1(cre)Kan> PMID:27504968
- Clcn1 (chloride channel, voltage-sensitive 1): Clcn1<adr-mto>/Clcn1<adr-mto> PMID:7097320
- Nemf (nuclear export mediator factor): Nemf<tvrm116>/Nemf<tvrm116> PMID:32934225; Nemf<pdft>/Nemf<pdft> PMID:32934225; Nemf<em8Cx>/Nemf<em8Cx> PMID:32934225
- Uchl1 (ubiquitin carboxy-terminal hydrolase L1): Uchl1<gad>/Uchl1<gad> PMID:3340629; Uchl1<gad>/Uchl1<gad> PMID:8474599; Uchl1<tm1Dgen>/Uchl1<tm1Dgen> PMID:20080621
- Kif1a (kinesin family member 1A): Kif1a<tm1Noh>/Kif1a<tm1Noh> PMID:9548721
- Lrsam1 (leucine rich repeat and sterile alpha motif containing 1): Lrsam1<Gt(RRK461)Byg>/Lrsam1<Gt(RRK461)Byg> PMID:23519028
- Plp1 (proteolipid protein (myelin) 1): Plp1<tm1Frca>/Y PMID:18835559; Plp1<tm1Kan>/? PMID:11872612; Plp1<tm1Gow>/Y PMID:10818135; 2 more
- Ap5z1 (adaptor-related protein complex 5, zeta 1 subunit): Ap5z1<tm1(KOMP)Wtsi>/Ap5z1<tm1(KOMP)Wtsi> PMID:30930081
- Chp1 (calcineurin-like EF hand protein 1): Chp1<vac>/Chp1<vac> PMID:23904602
- Aspa (aspartoacylase): Aspa<nur7>/Aspa<nur7> PMID:18987190
- Abcd2 (ATP-binding cassette, sub-family D member 2): Abcd2<tm1Apuj>/Abcd2<tm1Apuj> PMID:15489218
- Vapb (vesicle-associated membrane protein, associated protein B and C): Vapb<tm1.1Tsud>/Vapb<tm1.1Tsud> PMID:26362257; Vapb<tm1.1Tsud>/Vapb<+> PMID:26362257
- Als2 (alsin Rho guanine nucleotide exchange factor): Als2<tm1Garo>/Als2<tm1Garo> PMID:18558633

Further genes annotated to more specific terms (27):
- aspb
- Atp8a2 (ATPase, aminophospholipid transporter-like, class I, type 8A, member 2)
- Borcs7 (BLOC-1 related complex subunit 7)
- Cacna2d2 (calcium channel, voltage-dependent, alpha 2/delta subunit 2)
- Csf1r (colony stimulating factor 1 receptor)
- Ctsd (cathepsin D)
- Dock3 (dedicator of cyto-kinesis 3)
- Epg5 (ectopic P-granules 5 autophagy tethering factor)
- Fuca1 (fucosidase, alpha-L- 1, tissue)
- gnd (generalized neuroaxonal dystrophy)
- Gnptab (N-acetylglucosamine-1-phosphate transferase, alpha and beta subunits)
- Herc2 (HECT and RLD domain containing E3 ubiquitin protein ligase 2)
- Hgs (HGF-regulated tyrosine kinase substrate)
- Ighmbp2 (immunoglobulin mu DNA binding protein 2)
- inad
- Lpo (lactoperoxidase)
- nad
- Ndufs4 (NADH:ubiquinone oxidoreductase core subunit S4)
- Npc1 (NPC intracellular cholesterol transporter 1)
- Pycr2 (pyrroline-5-carboxylate reductase family, member 2)
- shmy (shimmy)
- Sptbn4 (spectrin beta, non-erythrocytic 4)
- Tecpr2 (tectonin beta-propeller repeat containing 2)
- tip (tippy)
- Ube4b (ubiquitination factor E4B)
- Uchl3 (ubiquitin carboxyl-terminal esterase L3 (ubiquitin thiolesterase))
- Usp14 (ubiquitin specific peptidase 14)
